Set: Hyperuricemia
Species: Homo sapiens
Database: Harmonizome dataset CTD Gene-Disease Associations
Description: An acquired metabolic disease that has_material_basis_in an abnormally high level of uric acid in the blood. (Human Disease Ontology, DOID_1920)
Link: http://ctdbase.org/detail.go?type=disease&acc=MESH:D033461
Set type: disease
Association: gene-disease associations by manual literature curation
Measurement: association by literature curation

Genes (48):
- SLC2A9 (solute carrier family 2 member 9)
- HPRT1 (hypoxanthine phosphoribosyltransferase 1)
- SLC5A8 (solute carrier family 5 member 8)
- ALDH16A1 (aldehyde dehydrogenase 16 family member A1)
- SLC22A12 (solute carrier family 22 member 12)
- TNF (tumor necrosis factor)
- CAT (catalase)
- VCAM1 (vascular cell adhesion molecule 1)
- TGFB1 (transforming growth factor beta 1)
- NOS3 (nitric oxide synthase 3)
- BCL2 (BCL2 apoptosis regulator)
- ICAM1 (intercellular adhesion molecule 1)
- CCL2 (C-C motif chemokine ligand 2)
- SERPINE1 (serpin family E member 1)
- SLC22A1 (solute carrier family 22 member 1)
- IL6 (interleukin 6)
- EDN1 (endothelin 1)
- PPARA (peroxisome proliferator activated receptor alpha)
- AGT (angiotensinogen)
- NOS2 (nitric oxide synthase 2)
- BAX (BCL2 associated X, apoptosis regulator)
- SLC22A4 (solute carrier family 22 member 4)
- INS (insulin)
- BCL2L1 (BCL2 like 1)
- CYP3A4 (cytochrome P450 family 3 subfamily A member 4)
- IL1B (interleukin 1 beta)
- ABCB1 (ATP binding cassette subfamily B member 1)
- CP (ceruloplasmin)
- REN (renin)
- CASP3 (caspase 3)
- AGTR1 (angiotensin II receptor type 1)
- FAS (Fas cell surface death receptor)
- SLC22A5 (solute carrier family 22 member 5)
- IL5 (interleukin 5)
- NPPA (natriuretic peptide A)
- NFATC4 (nuclear factor of activated T cells 4)
- JUN (Jun proto-oncogene, AP-1 transcription factor subunit)
- CCND1 (cyclin D1)
- SLC22A6 (solute carrier family 22 member 6)
- CYP2C8 (cytochrome P450 family 2 subfamily C member 8)
- IFNG (interferon gamma)
- AKT1 (AKT serine/threonine kinase 1)
- IL12B (interleukin 12B)
- CSF2 (colony stimulating factor 2)
- NFKB1 (nuclear factor kappa B subunit 1)
- GUCA2A (guanylate cyclase activator 2A)
- MYC (MYC proto-oncogene, bHLH transcription factor)
- ACACA (acetyl-CoA carboxylase alpha)
